Organism: Homo sapiens
Source: Gene Ontology annotations
Aspect: biological process
Evidence codes: IEA electronic annotation; IMP mutant phenotype; ISS sequence or structural similarity

Genes annotated directly (6):
- CACNA1D (calcium voltage-gated channel subunit alpha1 D): involved in, ISS; IEA
- KCNA5 (potassium voltage-gated channel subfamily A member 5): involved in, IMP PMID:19343045
- KCNE5 (potassium voltage-gated channel subfamily E regulatory subunit 5): involved in, IMP PMID:18313602
- KCNQ1 (potassium voltage-gated channel subfamily Q member 1): involved in, IMP PMID:12522251
- NPPA (natriuretic peptide A): involved in, IMP PMID:19646991
- SCN5A (sodium voltage-gated channel alpha subunit 5): involved in, IMP PMID:19167345

Further genes annotated to more specific terms (2):
FLNA, MIR328

GO term: regulation of atrial cardiac muscle cell membrane repolarization
Any process that modulates the establishment or extent of a membrane potential in the polarizing direction towards the resting potential in an atrial cardiomyocyte.
Identifier: GO:0060372
Synonyms: regulation of atrial cardiac muscle cell repolarization; regulation of atrial cardiomyocyte membrane repolarization
Parent terms: is a regulation of cardiac muscle cell membrane repolarization
Regulates: regulates atrial cardiac muscle cell membrane repolarization
Child terms with annotated genes: regulation of membrane repolarization during atrial cardiac muscle cell action potential (2)
